Gene set: PMC7902901-Table 12.xlsx-FOS-Unnamed 7 FOS
Species: Homo sapiens
Database: Enrichr library Rummagene transcription factors
Study: PMC7902901
Set type: gene sets mined from supplementary tables of open-access papers
Resource: https://rummagene.com/

Genes (321):
MMP1, RHOBTB1, PEAR1, VAMP5, RCN1, TNFAIP6, VIL1, MR1, DAAM2, NETO1, FCRL5, CD19, EGF, LYRM1, HIP1R, SERPINF1, ARG2, PLSCR4, MAX, PRDM1, CIRBP, ZNF324B, ZNF395, CALCOCO2, DAPP1,
IFI35, PCDH9, GRHL1, ANO6, HLA-DOB, SCD, ZNF324, CA11, SDC3, SLC26A8, MXRA8, TUBB1, GBP5, DRC8, ATAT1, MC1R, DCAF6, GDF7, PMEPA1, GAS6, FCRLA, TTC9, TEAD2, CAPN11, FGFBP3,
PDCD1LG2, MGLL, EPHB6, RAB4A, PSMB8, ANO2, GPATCH4, TRAFD1, CXCR5, COQ10A, PARD3, COBLL1, PLXNB3, TJP2, LDLR, POU2AF1, KLHDC8A, DCAF4L2, AFF1, IGF2BP3, PSTPIP2, ARSB, SMTNL1, CALD1, CREG1,
GRB7, GPX1, PGRMC1, ILDR1, MYL9, PAX5, AOC3, DNALI1, SNTB1, TNFSF4, CAMK2N1, PLEKHG5, SDC2, GEMIN6, TFPI, CSNK1E, SUCNR1, SFTPD, PROS1, FAM167A, RAB27B, DSC2, SUPV3L1, EIF4E3, PRDX6,
DYNC1I1, ANKZF1, SPG7, TSPAN9, JAK2, LYPD5, PRRG4, MMRN1, SURF6, PARVB, MAPRE1, TMEM40, GARIN5A, KCNJ2, IDO1, ICAM1, DDX51, SPSB4, GADD45G, NPC2, SDR16C5, CROCC, GARRE1, DMXL2, LIPM,
CHAD, NCKAP1, ACER3, MTHFD2, COL13A1, PF4V1, IMPDH2, LAP3, CD274, WDFY1, TBX6, ERLIN1, NAPSA, IL27, IFT172, BHLHE41, CXCL5, TCN2, SESTD1, CCDC146, POU5F1, LYSMD2, WFS1, PARP14, EPHA4,
ITGB3, LMNB1, PCGF5, SH3RF1, RASD1, COBL, HDAC4, OXTR, GNG11, CRY2, IRF1, FCRL3, LHFPL2, DOCK4, SOCS1, SRC, SERPINE1, BSN, DDX60, CARM1, POU5F1B, CREB3L4, PTGS1, FUT4, RSU1,
AFF3, N4BP3, FADS3, SAMD9L, CXXC5, IL24, C1QTNF6, DCAF4L1, P2RY14, DCAF4, ETFA, PIK3C2B, TUBA1C, WNT3, CASZ1, VSIG10, ID3, IFITM3, TPM4, EBF1, CASP5, LPCAT2, SIN3B, KIAA1549, BLK,
P2RX7, ITGA2B, PRR11, WSB2, AGPAT3, EPSTI1, NLRC5, GYPC, ATF3, SYNPO, TAP1, NAB2, LIMS1, DDX55, CEP250, CASP1, TPTEP2-CSNK1E, CXCL6, SENP3, ENDOD1, LIMK1, DRAM1, TGIF1, SELP, GPD2,
TIFA, DNASE1L3, NLE1, TSC22D1, SLC17A9, IL15RA, CTTNBP2, FBXO6, TMEM51, SPARC, ILK, ESAM, MYO1D, LRRC14, RNF216, MMP11, SUSD1, CXCL10, IFITM1, CDKN1A, GADD45B, COL7A1, CAV2, P2RY12, PARP9,
TNFSF10, PSME2, SLC20A1, SAMD14, C2, ZSCAN2, NTAN1, MICA, CLEC2L, PSMB9, VCL, SLC1A3, AIM2, UBTF, FANCE, ASAP2, MAP7D3, MYOF, HTR3A, PARM1, BATF2, MICB, PROC, GUK1, GIGYF1,
KLHDC7B, IL15, NLRP1, STON2, CASP4, ARHGEF19, PF4, XRN1, RRS1, DFFA, ATP6V0C, WASF3, FADS1, CCRL2, OSBPL10, RAB6B, TGM2, TAP2, PLOD2, ABLIM3, POLR3B, CTDSPL, BAIAP2, BCL7A, AKR1B1,
SYTL4, IFIT3, RDH11, VRK2, ANKRD22, PRKAR2B, HS3ST1, PLA2G2D, CTSA, COL4A4, SECTM1, FBXO9, CD22, PTK2, PIM1, LCP2, VAMP2, GGA2, CD9, STAT1, NUCB1
